# resistance to chemicals: decreased (angelicin)

Organism: Saccharomyces cerevisiae S288C
Source: Saccharomyces Genome Database phenotype annotations

Genes whose perturbation gives this phenotype (12):
- RAD5 (DNA helicase RAD5): null, homozygous diploid, competitive growth, growth for 5 generations PMID:16121259
- RAD2 (ssDNA endodeoxyribonuclease RAD2): null, homozygous diploid, competitive growth, growth for 5 generations PMID:16121259
- RAD1 (ssDNA endodeoxyribonuclease RAD1): null, homozygous diploid, competitive growth, growth for 5 generations PMID:16121259
- RAD4 (Rad4p): null, homozygous diploid, competitive growth, growth for 5 generations PMID:16121259
- RAD55 (putative DNA-dependent ATPase RAD55): null, homozygous diploid, competitive growth, growth for 5 generations PMID:16121259
- RAD3 (TFIIH/NER complex ATP-dependent 5'-3' DNA helicase subunit RAD3): reduction of function, classical genetics, 360 nM UV-A (13.4J/m2) PMID:7026973
- RAD18 (E3 ubiquitin-protein ligase RAD18): null, homozygous diploid, competitive growth, growth for 5 generations PMID:16121259
- RAD54 (DNA-dependent ATPase RAD54): null, homozygous diploid, competitive growth, growth for 5 generations PMID:16121259
- RAD10 (DNA repair protein RAD10): null, homozygous diploid, competitive growth, growth for 5 generations PMID:16121259
- RHO5 (Rho family GTPase RHO5): null, homozygous diploid, competitive growth, growth for 5 generations PMID:16121259
- RAD6 (E2 ubiquitin-conjugating protein RAD6): null, homozygous diploid, competitive growth, growth for 5 generations PMID:16121259
- RAD14 (DNA repair protein RAD14): null, homozygous diploid, competitive growth, growth for 5 generations PMID:16121259

Parent terms: is a resistance to chemicals: decreased
